Organism: Homo sapiens
Source: Harmonizome dataset DisGeNET Gene-Disease Associations
Set type: disease
Association: gene-disease associations curated from genetic association studies
Measurement: genetic association by data aggregation from genome-wide association and other genetic association studies

Genes (11):
- PRNP (prion protein (Kanno blood group))
- SNCA (synuclein alpha)
- DBH (dopamine beta-hydroxylase)
- TTR (transthyretin)
- APP (amyloid beta precursor protein)
- TPO (thyroid peroxidase)
- ATXN3 (ataxin 3)
- GDNF (glial cell derived neurotrophic factor)
- IGFALS (insulin like growth factor binding protein acid labile subunit)
- PLAU (plasminogen activator, urokinase)
- SOD1 (superoxide dismutase 1)

Set: Pure Autonomic Failure
Link: https://www.disgenet.org/browser/0/1/0/C0393911
